Organism: Homo sapiens
Source: miEAA, NPInter mature

microRNAs (59):
hsa-miR-4274, hsa-miR-4262, hsa-miR-374b-3p, hsa-miR-30a-3p, hsa-miR-181b-5p, hsa-miR-181d-5p, hsa-miR-642a-5p, hsa-miR-125b-2-3p, hsa-miR-205-3p, hsa-miR-141-3p, hsa-miR-1276, hsa-miR-9-3p, hsa-miR-23b-3p, hsa-miR-1266-5p, hsa-miR-30c-1-3p, hsa-miR-1296-5p, hsa-miR-367-3p, hsa-miR-216b-5p, hsa-miR-30d-3p, hsa-miR-4272, hsa-miR-583, hsa-miR-381-3p, hsa-miR-3133, hsa-miR-4270, hsa-miR-501-3p,
hsa-miR-130b-3p, hsa-miR-584-5p, hsa-miR-4315, hsa-miR-23a-3p, hsa-miR-4282, hsa-miR-129-2-3p, hsa-miR-218-2-3p, hsa-miR-2052, hsa-miR-335-3p, hsa-miR-607, hsa-miR-659-3p, hsa-miR-769-3p, hsa-miR-4326, hsa-miR-10a-3p, hsa-miR-4311, hsa-miR-30e-3p, hsa-miR-3142, hsa-miR-561-3p, hsa-miR-339-3p, hsa-miR-3123, hsa-miR-514b-3p, hsa-miR-30b-3p, hsa-miR-181c-3p, hsa-miR-200a-3p, hsa-miR-186-3p,
hsa-miR-300, hsa-miR-539-5p, hsa-miR-4328, hsa-miR-1267, hsa-miR-181a-3p, hsa-miR-3127-5p, hsa-miR-2861, hsa-miR-218-1-3p, hsa-miR-21-3p

microRNA set: HOXA11
